PMC7064093-CAM4-9-2085-s001.docx-0-ALK ALK
Homo sapiens, Enrichr library Rummagene kinases

Study: PMC7064093
Set type: gene sets mined from supplementary tables of open-access papers
Resource: https://rummagene.com/

Genes (23):
ATM CARD11 CDA CHEK2 CYP2D6 CYP2D7 EP300 EZH2 FGFR4 GSTM1 GSTM5 IL2RA KEAP1 MAP2K2 MS4A1 NEFH NTRK1 PIK3CA PTEN RUNX1 SPOP TSC1 VHL
